Set: Serine/threonine-specific protein phosphatase/bis(5-nucleosyl)-tetraphosphatase
Species: Saccharomyces cerevisiae
Database: YeastEnrichr library InterPro Domains 2019
Set type: genes whose proteins contain a domain or belong to a family

Genes (12):
PPZ2, CNA1, SIT4, PPH3, PPZ1, PPH22, PPT1, PPH21, PPQ1, CMP2, GLC7, PPG1
